# miR-200bc-3p/429-3p

Organism: Mus musculus
Source: TargetScan Mouse
Method: predicted from conserved seed matches in 3' UTRs; 8mer sites are usually the strongest, then 7mer-m8 and 7mer-A1

Predicted targets whose best site is 7mer-1a (131):
Mgat3, Gabarapl2, Bbx, Cdc73, Elavl4, Zfhx4, Foxn2, Prtg, Srp54a, Cebpa, Fam107b, Setd7, Scn5a, Sgms2, Tmem126a, Dock9, Senp5, Mrps25, Maf, Tmem200c, Tra2b, Lpl, Spred1, Dmd, Arl2bp,
Mex3a, Marchf6, Crebbp, Sh3gl1, Aff4, Wasf1, Grip1, Ppp2r5e, Prdx2, B4galt6, Atp11a, Serpinc1, Snx30, Rnf11, Rbm26, Soat1, Mxd4, Lmo4, Prkg1, Cnot8, Slc5a3, Dnajb9, Atxn1l, Zfp395, Ptpn11,
Ctbp2, Bicd2, Snx13, Celf2, Lemd3, Pak3, Caskin1, Nr2f2, Selenok, Desi1, Fbxl16, Rab13, Efna5, Nedd4l, Tjp1, Pde7b, Myzap, Mocs1, Cadm1, Creb1, Pfn2, Adgrl2, Bap1, Msmo1, Gab1,
Ptbp2, Lrig1, Hecw2, Phc3, Ago3, Etf1, Ep300, Zfr, Mob4, Zc3h12c, Eif3j1, Cggbp1, Pcdh19, Gatad2b, Hbs1l, Plaa, Col4a3, Irs1, Sltm, Jade3, Arih2, Arcn1, Jmy, Grem2, Dcaf5,
Fyn, Fam168b, Shc1, Prkca, Mbnl1, Glg1, Secisbp2l, Osr1, Ptpn12, Klf13, Rfx3, Cask, Styx, Prrc2c, Adrb2, Nipbl, Zdhhc17, Tln1, Arl3, Trim71, Gm9925, Chst2, Bcl9, Fgf18, Ythdf2,
Kcnk12, Gad2, Mpdz, Nfic, Ipo5, Sephs1

Predicted targets whose best site is 7mer-m8 (570):
Tbp, Mdfic, Sir2l1, Surf4, Nxph1, Tmem170, Arih1, Pthlh, Zic3, Pals1, Hs2st1, Creb5, Cdc40, E2f3, Stard13, St13, Nrg3, Naa50, Pak5, Aplp2, Kank1, Cert1, Tmx4, Mex3b, Smarcd1,
Bptf, Zfpm2, Lepr, Wdfy3, Ets1, Cntn4, Anln, Eps8, Bcl11b, Trim66, Kctd15, Fscn1, Syt1, Piga, Nrbf2, Serinc1, Cdr2, Rab21, Rims2, Agap1, Xpnpep3, Pik3cb, Foxk1, Rnf2, Arid2,
Adcy2, Cacna1c, Usp31, Ppp2ca, Chd9, Usp25, Fgd1, Trim44, Plekhm3, Dnajc5, Amotl2, Rsrc2, Kcna2, Usp6nl, Slc6a6, Mtf2, Kdm4a, Mblac2, Rnf5, Ncoa7, Trio, Srgap1, Tmcc1, Blcap, Mtfr1,
Desi2, Klf10, Otud4, Taf4b, Sema6d, Asf1a, Rev1, Csrnp3, Fubp3, Sptssa, Nalcn, Krt80, Errfi1, Bcl2, Kctd6, Ndn, Sik2, Plcl1, Med13, Actr1a, Tead1, Cers6, Taok1, Ptprz1, Fxr2,
Slc16a12, Fam219a, Lamc1, Plpp3, Cnot9, Ddx3x, Napb, Mmp16, Sox6, Stx1a, Tfap2a, Vps33a, Pigh, Shroom1, Etv5, Hnrnpu, Fat3, Hsph1, Hnrnpk, Fstl4, Klf12, Tnfrsf11b, Cilk1, Smg8, Scamp1,
Ppp4r2, BC037034, Pcnp, Slf2, Xiap, Bag6, Tmem258, Atrx, Cnot4, Nup153, Lpar1, Senp6, Lmo7, Hic2, Zfp704, Ptchd4, Plxna2, Eloc, Dek, Btf3l4, Cdon, Pgap1, Acp1, Btrc, Ccser1,
Vat1l, Xkr4, Eif2s1, Kcnq4, Jag2, Adcy9, Fnbp4, Fgf10, Crk, Grap2, Gpr173, Nufip2, Slc39a10, Wbp1l, Cblb, Ube2d1, Rasgef1b, Arhgef1, Tmem245, Bnc2, Rims3, Trp73, Map4k3, Srsf1, Atp6v1d,
Mospd2, Spast, Ier5, Csnk1g3, Ube2i, Sox1, R3hdm2, Casz1, S100pbp, Ncs1, Fam120c, Stk10, Mex3c, Ppp1r12b, Nyap1, Gabbr2, Rnf38, Mmgt1, Pard6b, Basp1, Trip4, Rhoa, Slco5a1, Mmgt2, Itpr1,
Ptpn13, Ormdl3, Ip6k1, Cdk16, Phactr3, Gnaq, Hcn1, Ap3s1, Brwd1, Dcp2, Ppp2r3a, Npm1, Lysmd3, Akt3, Nrip1, Rad9b, Abcb7, Glra2, Pam, Plxnc1, Spats2l, Hdhd2, Phactr2, Baz2b, Pten,
Gem, Dnajc1, Coro1c, Zbtb21, Srpk2, Arl14epl, Castor2, Sbf1, Schip1, Igsf3, Fbxw11, Apoo, Ptbp1, Sinhcaf, Ywhae, BC005537, Tbc1d22b, Trim62, Commd1b, Kcnb2, Frmd4b, Rps6ka6, Trp53inp1, Eif5b, Sox2,
Scn1a, Sox12, Hnrnpd, Mxd3, G6pc1, Socs5, Nav3, Atp6v0e, Ranbp10, Myt1, Med1, Pcdh8, Nr3c1, Ckap4, Snap25, Arhgap6, Siah1a, Bag5, Fam217b, Kdm7a, Slc7a11, Pikfyve, Atxn1, Fam8a1, Pou6f1,
Pcsk5, Fam76b, Slc39a14, Zc3h15, Pmpcb, Kras, Mboat2, Pip4k2b, Rlf, Hipk2, Cd38, Cbln2, Irs4, Nfib, Hlf, Scn2a, Akt2, Elmod1, Fmnl2, Ubqln1, Rhot1, Gata4, Lrch1, Lfng, Sytl5,
Klf3, Wdr20, Appl1, Mtus1, Cbx4, Sash1, Csmd3, Hivep3, Fgd4, Khdrbs1, Zbtb12, Arl8b, Cnn3, Vti1a, Hccs, Golim4, Robo2, Slc4a4, Pin1, Cab39, Csrp2, Ccny, Cntfr, Cyp1b1, Smarcad1,
Elavl2, Hook3, Katnal1, Mief1, Tubb3, Sdk2, Frem2, Glcci1, Vbp1, Pum2, Bmi1, Xrn1, Slc23a2, Fndc3b, Ikzf2, Scn3a, Rab37, Zc3h6, Trim2, Ssh2, Cetn4, Atf2, B3gnt2, Neo1, Klf4,
Ntf3, Slc35e2, Ank3, Rnf169, Cdh11, Snai2, Timm21, Golga1, AI597479, Vldlr, Prkar2b, Prkar1a, Dcun1d1, Gli3, Dgka, Gpr158, Zbtb20, Map3k13, Fermt2, Sec61a2, Kmt2c, Gata2, Phldb1, Mettl16, Abat,
Bach2, Adipor2, Slc38a4, Chsy1, Lrrc8a, Ankrd52, Cdyl, Rab7, Rps6ka3, Eif2b5, Mga, Pik3ca, Acap2, Aebp2, Gls, Phf6, Klhl29, Pakap, Scd2, Sdc2, Slc10a7, Gpatch2l, Slc6a17, Lmtk2, Cacna2d1,
Rdh10, Lpin1, Trp53inp2, Bnip3l, Wnt16, Ammecr1l, Pcmtd1, Calu, Nrg1, Ptpn14, A830073O21Rik, Reck, Tril, Mybl1, Prkacb, Fbxo42, Ppp2r5c, Cdyl2, Nbr1, Smurf2, Plk2, Papola, Prdm1, Tbk1, Golga7,
Mdm4, Vegfa, Bhlhe41, Pbx3, Nek9, Dmrt2, Asxl3, Agfg1, Hnf1b, Rbm12b2, Slc30a4, Mrtfb, Wapl, Nanos1, Foxo3, Nudt4, Elf2, Zbtb33, Egr3, Fam3c, Ddx1, Sgip1, Lrrtm3, Tial1, Arhgap19,
Kcnb1, Arhgdia, Csnk1g1, U2af1, Heatr5a, Gpr161, Synj2bp, Dact1, Emc4, Pan3, Rbfox2, Gpr146, Atp6v0a2, Ankrd28, Reep1, Dag1, Tlcd3a, Prmt7, Lats2, Pds5b, Dcaf7, Gnb4, Gpr27, Strn, Ctdspl2,
Lrp4, Tmod3, St6galnac5, Nedd1, Mex3d, Foxf2, Mapk7, Ocln, Zfp148, Dcun1d4, Dyrk2, Aak1, Dot1l, Rspry1, Tob1, Tcf4, Cux1, Mtmr11, Prdm16, Depdc1b, Glis2, Sema3f, Phf21a, Sec24a, Rfx7,
Taf4, Frs2, Vcpip1, Mafg, Stx12, Arl5b, Gprin3, Hspa9, Fmr1, St3gal2, Cnot6, Ythdf3, Reln, Fubp1, Prkar2a, Ap4e1, Inhba, Ppp6r3, Yipf5, Grin2a, Bltp3a, Tenm1, Clasp1, Hapstr1, Rps6ka2,
Tomm70a, Hipk1, Acot13, Tmem164, Zfp711, Ccdc68, Rif1, Spag9, Arid4b, Ndufb2, Acaca, Eri1, Cited2, Myb, Trak2, Lca5, Bclaf3, Actr3, Kmt5b, Apaf1, Ints6l, Akap7, Chd2, Ywhab, Zfp532,
Ubn2, Tmem170b, Kctd10, Negr1, Pcnx1, Xkr6, Ripk2, Brms1l, Kif13a, Cdk12, Srf, Avl9, Scd1, Rac1, Arhgef17, Tardbp, Pls3, Nrp2, Ctnnd2, Ppp1r9b

Predicted targets whose best site is 8mer (321):
Dnajb5, Slc14a1, Nectin4, Ednra, Reep3, Tent4b, Ulk2, Mosmo, Ccnj, Acvr2a, Hspa13, Pim2, Mapre1, Prr11, Hipk3, Mmd, Zc3hav1, Flt1, Wasf3, Ppp1r10, Plcg1, Rab11fip2, Erg, Sec23a, Mknk1,
Otud7a, Or51e1, Kif21b, Trim23, Zc3h4, Xpr1, Drc8, Gdi2, Arhgap20, Cfl2, Nr2c2, Tln2, Fli1, Zfand6, Lhx5, Tsc22d2, Map3k1, Jun, Atl2, Edem3, Tmem120b, Immp2l, Ccnyl1, Prkaa2, Ank1,
Usp27x, Snrpb2, Nr5a2, Vkorc1l1, Ambra1, Aff1, Elmod2, Gosr2, Rgl1, 1810049J17Rik, Slc6a11, Npnt, Ccdc187, Pdik1l, Pkd1, Gjc1, Ranbp9, St3gal6, Dennd5b, Pkia, Crkl, Uba6, Smim13, Cep350, Rprd1a,
Scn3b, Esco1, Frem1, Hmgb3, Fbxw7, Sh3pxd2a, Dock4, Sesn3, Arl5a, Spryd7, Nek10, Esrrg, Slc38a2, Klhl3, Fosb, Ric1, Rapgef2, Ago2, Ube3a, Snph, Jazf1, Zcchc24, Ppm1f, Syncrip, Ankrd40,
Ptpn21, Wdr82, Adamts6, Gabpa, Sox5, Lhfpl6, Fbxo33, Ppp4r1, Ankrd44, Polr1f, Acyp1, N4bp2, Kcnq3, A1cf, Fzd3, Trmt9b, Greb1l, Nova1, Rad21, Slc6a15, Ypel2, Socs6, Cbx5, Gm9804, Cul5,
Kcnd2, Fez2, Amfr, Tsc22d1, Rbsn, Nrbp1, Gpm6a, Crtap, Mrpl24, Tbx5, Eif5a2, Pard3b, Crip2, Efnb2, Adamts8, Fhl4, Zeb1, Ngef, Frmd4a, Dennd1b, Klf9, Lrp1b, Hs3st1, Plppr1, Mmd2,
Ndst1, Plxna4, Marcks, Zfp292, Syvn1, Slc24a4, Matr3, Gm6104, Fignl2, Casr, Brsk2, Mprip, Qki, Nova2, Arhgef4, Gucy1a1, Osbpl11, Rab8b, Nog, Syde1, Npc1, Kdm3b, Dennd5a, Cops2, Ncoa2,
Foxf1, Rnd3, Mras, Polk, Gpatch8, Tbc1d12, Ccdc47, Cdh20, Gigyf1, Clic4, Evi5, Nfya, Spesp1, Crybg3, Togaram1, Zeb2, Ap1s2, Ube2w, Slc1a2, Garre1, Rtf1, Slc6a1, Tbc1d2b, Zbtb35, Rap2c,
Nme2, Pura, Dlc1, Cep41, Cnep1r1, Clip1, Efna1, Sesn1, Zranb2, Mgat2, Slc16a4, Brwd3, Phtf2, Mindy2, Phf21b, Ppp2r2c, Dach1, Scrt2, Ganc, Ppp1r9a, Zfta, Zbtb38, Rasa2, Slc25a30, Atp11c,
Tmppe, Map4k4, Clasp2, Map2, Iqsec1, Lrp1, Fhl1, Ppara, Nfia, Astn1, Rbfox3, Ppp1r18, Slit2, Nptx1, Cdk17, Esyt2, Ubxn7, Wnk1, Dtna, Psip1, Nuak1, Phospho2, Zfp217, Eri3, Ube2b,
Mecp2, Git2, Sfxn1, Wipf1, Nme1-nme2, Cecr2, Msn, Slitrk1, Supt20, Tex2, Sik1, Celf1, Ipo8, Zmym4, Fign, Vash2, Tmeff2, Fhod1, Egln1, Calcrl, Suz12, Dusp1, Tmem41b, Cops8, Hmgcr,
Mycn, Zfp281, Igsf10, Gnai3, Foxg1, Trpv3, Slc35a2, Ywhag, Slc16a2, Crybg1, Rps6kb1, Peak1, Myo9a, Slc39a8, Aff3, Ell2, Chmp6, Rap1b, AI593442, Pcsk2, Spata2, Dnajb14, Nab1, Rusc2, Six1,
Thap1, Adamts3, Mtss2, Myo1b, Foxp1, Kdr, Cpd, Tbl1xr1, Msl2, Xkr8, Sulf1, Synj1, Asap1, Dpy19l1, Inpp4a, Lcor, Pi4kb, Kif26b, Tubb5, Marchf8, Trim33
